Drug targets in DrugBank (Homo sapiens), target genes, then the drug

AADACL2: Gibberellic acid
AADACL2: Gibberellin A4
AANAT: CoA-S-acetyl 5-bromotryptamine
AANAT: CoA-S-trimethylene-acetyl-tryptamine
AANAT: CoA-s-acetyl tryptamine
AASS: L-Saccharopine
ABAT: (4e)-4-Aminohex-4-Enoic Acid
ABAT: 4-Amino Hexanoic Acid
ABAT: CPP-115 free base
ABAT, SLC6A1, SLC6A11, ADORA3: Nipecotic acid
ABAT, LDHB, LDHA: Oxamic Acid
ABAT, MAOB: P-Hydroxybenzaldehyde
ABAT, MAOB, MAOA, GAD65, AOC3, GPT2, GPT: Phenelzine
ABAT: Vigabatrin
ABCB1: Concanamycin A
ABCB1: Desmethylsertraline
ABCB1: Dexverapamil
ABCB1: Elacridar
ABCB1: Emopamil
ABCB1: FM-VP4
ABCB1: Hycanthone
ABCB1, PLA2G1B: Miltefosine
ABCB1: ONT-093
ABCB1: Reversin 121
ABCB1: Roxithromycin
ABCB1: Tariquidar
ABCB1, HRH1: Tesmilifene
ABCB1: Tetrandrine
ABCB1: Tocofersolan
ABCB1: Voacamine
ABCB4, ABCB1: Dexniguldipine
ABCB4, ABCB1: HM-30181
ABCB4: Laniquidar
ABCB4, ABCB1: Zosuquidar
ABCB5, ABCG2, ABCC1, ABCB1: Biricodar
ABCB5, ABCB1: Dofequidar
ABCC1, CYSLTR1, CYSLTR2: Leukotriene C4
ABCC8, KCNJ1: Acetohexamide
ABCC8, ABCC9, KCNJ1: Tolbutamide
ABCC9: Nicorandil
